# Achalasia

Organism: Homo sapiens
Source: Enrichr library Rare Diseases AutoRIF ARCHS4 Predictions
Set type: genes associated with a disease
Resource: https://amp.pharm.mssm.edu/geneshot/

Genes (200):
TAOK2, PC, ARHGEF2, BCL3, MGAT4B, BAG6, SBF1, MAPKAPK2, CLUH, PTPA, USF2, SART1, ANAPC2, BLTP2, PKM, ILRUN, SRXN1, LAMP1, AKT1, KIAA2013, TJP2, CLPTM1, PPP6R1, ZC3H7B, NFE2L1,
ATXN7L3, MAN2B1, INF2, PNPLA6, SBNO2, ANO6, SURF4, NFKB2, PRKACA, CTSZ, EIF3B, RUSF1, CHMP4B, ATRN, PCNX3, U2AF2, OGFR, PFKFB3, MYO1E, USP19, OGDH, TFE3, TMBIM1, CAPNS1, TBC1D2B,
ABCD1, NUCB1, TRIM25, KIF1C, ACIN1, TBC1D9B, GNS, MYO9B, MOGS, EIF4G1, AP1B1, CENPB, CARM1, UPF1, RAB35, AKT1S1, FAM120A, SEC16A, SZRD1, AP3D1, ANXA11, INPPL1, SEPTIN9, GRINA, GAA,
SH3BP5L, FLII, ATXN2L, SDF4, GCN1, MYO1C, IL13RA1, ABCC1, OSGIN1, ANKRD52, HDLBP, FURIN, CYFIP1, CMTR1, GLUD1, ATP1A1, SUPT6H, ARHGEF11, WDR81, RAD23B, POR, PLXNB2, SKIC2, ERF, ESRRA,
GANAB, PRRC2A, TOM1, TICAM1, PPIF, SEC61A1, MINK1, WDR1, SLC38A10, ISY1-RAB43, CALR, CDC42BPB, TRIP10, PXDC1, TPCN1, SMG5, SLC39A7, REXO1, PSAP, MGAT1, DLST, PLEKHM2, KDM5C, DNAJC5, TPD52L2,
INTS1, ACADVL, SLC12A4, NOMO2, EHBP1L1, PLCB3, DHX38, UBE2Z, EPHX1, RAB5C, GNB2, CTSD, SPSB1, TLN1, COPG1, SLC4A2, PHRF1, PPP1R12C, PI4K2B, NAGLU, NOP9, SLC39A14, GAK, EHD1, LASP1,
SIRPA, NOMO1, P4HB, DNM2, STEAP3, MYH9, LRRC59, CLCN7, GALNT2, ALDH4A1, SRC, TM9SF4, NELFB, NCOR2, ADIPOR2, KHNYN, TNS3, TMEM63B, RRBP1, CERS2, SQSTM1, RXRA, CTNNA1, PICALM, HTT,
AGPAT3, PRKCSH, NDST1, APH1A, RAPGEF1, NACC1, MFN2, SCAF1, CTSA, GRN, ZDHHC5, MAPKAP1, CHPF2, ACTN4, PACSIN2, TRAPPC10, CFB, TGOLN2, NPLOC4, TMEM127, XAB2, H6PD, IGF2R, TNIP1, RPS6KA4
